male reproductive organ cancer
Homo sapiens, Harmonizome dataset DISEASES Text-mining Gene-Disease Association Evidence Scores

A reproductive organ cancer that is manifested in the male genital system. This includes organs such as the penis and scrotum. (Human Disease Ontology, DOID_3856)

Set type: disease
Association: gene-disease associations from automated text-mining of biomedical literature
Measurement: association by text-mining

Genes (1642):
KLK3, AR, FOLH1, TMPRSS2, ACP3, GNRH1, KLK2, ZNF135, PTEN, AMACR, AKT1, PSCA, TP53, GSTP1, SRD5A2, RNASEL, SHC4, IGF1, IGFBP3, GRP, MSMB, ELAC2, CDH1, TAS1R3, BCR,
CHGA, ETV1, ALPG, ALPP, ALPL, CASP3, TIPARP, DCAF6, HOXB13, HPN, GRPR, SHBG, BAX, ESR1, CCND1, CYP17A1, ERBB2, EZH2, CDKN1A, NKX3-1, ESR2, PDPN, TNFSF10, CD6, PSAT1,
MMP9, EGFR, MSR1, AKR1C3, TGFB1, VDR, MTOR, MMP2, PLAU, AFP, BIRC5, MAEA, CD44, SLC45A3, SRC, STAT3, CSAD, PTGS2, STX1A, PDZD2, FOXA1, GSTA1, GSTA2, GSTA4, GSTA3,
BRCA2, IL6, BRCA1, KLK4, BCL2L1, UGT2B17, UGT2B15, TRPM8, VEGFA, PARP1, FASN, ETV4, HIF1A, DAB2IP, CORIN, ID1, STEAP1, UGT2B11, PCNA, CASP8, CASP9, IGF1R, KLF6, GGN, CAV1,
MAP9, CDKN1B, UGT2B10, SRD5A1, CDH2, JUN, ANXA5, SPOP, SMUG1, IGFBP2, TRPC6, CD82, PTHLH, NCOA2, RASSF1, OR51E2, HDAC9, CDK2, MDM2, CYP3A43, CCNB1, HSP90AA1, SPDEF, SST, ANKRD11,
PROM1, GDF15, CDKN2A, BCL2, FGF2, TERT, GSTM1, CDK4, H3-3B, H3-3A, PAK6, GLIPR1, H3-7, CXCL12, TNFRSF11B, CSF2, PEBP1, ENO2, CRISP3, GSTT4, GSTT1, TPD52, HSD17B1P1, FN1, TMEFF2,
MET, ALOX12, XIAP, CLU, FGF8, CTRL, HSD17B3, AKR1C2, KLKB1, ELK4, TRPV6, EDNRA, HSD3B1, KRT8, EAF2, HLA-A, CYP1A1, ETV5, DNTT, ALOX15B, CYP1B1, BGLAP, ERBB3, SLC10A1, EGR1,
MIR221, KRT18, CDK1, TNS1, HRAS, HDAC1, HMGN2P46, HSD3B2, KLK1, TGFBR2, SKP2, LMTK2, DNMT3B, PMEPA1, NDRG1, RPSA, H2AX, PPIG, EIF3H, AGR2, NCOA4, FKBP5, FGF1, EPCAM, FGF7,
FKBP4, VAV3, TNF, LDAH, NFKBIA, PTOV1, GNRHR, ERG, MNX1, AZGP1, MIR145, PNMA2, GOLM1, GPRC6A, KLK11, CDC25C, TXNL4B, TNFSF11, ATM, ST14, RUNX2, BMP6, ANXA3, SPINK1, WDR77,
PDE5A, CD4, INSL3, DNMT1, FOS, HSD17B6, NPS, INS, SPAM1, NCOR1, CTLA4, PGR, KRT5, PLK1, SLC35A2, XPR1, KLK5, DKK3, TSPY1, CHEK2, MUC1, RB1, FGFR2, SLC5A5, CYP24A1,
GLI1, MME, HSD17B2, MMP7, LOX, JPT1, FLT1, OR51E1, MAPK3, IGF2, TWIST1, MYC, SPP1, LEP, ZEB1, RARB, PRL, TSPY3, TSPY10, NANOG, SPON2, PXN, HGF, FST, TPBG,
SOD2, NR3C1, AKR1C1, MIR21, LAP3, MXI1, HOXD3, DUSP10, ERAS, TIMP2, PLG, ASAH1, HSPA4, ANO7, FGFR1, CXCL8, CD34, ALB, MCM7, KLK14, HPGDS, CHD1, KDR, IBSP, HNF1B,
GHRH, BMI1, IGFBP1, XRCC1, BCL2L11, KLK15, SHH, PPARG, GAPDH, NTS, RPS6KB1, RFX6, TNK2, CCND2, RAC3, SMAD4, HBA2, PRKD1, THBS1, CDC6, RAC1, HBA1, CYP27B1, RELA, JAZF1,
ALKBH3, SERPINA2, ARV1, TDRD1, IGFBP5, ID3, BMP7, HOXC6, CD27, CDH11, ODC1, SALL4, HYAL1, STAT5A, NCOA1, SYP, GPX1, SYNPO2, AURKA, LGALS3, HSD17B4, FADD, CTSB, SOX2, WFDC1,
SENP1, ASXL1, FASLG, VEGFC, IGHV3-30, E2F3, INHA, PDGFD, SPINT1, SEC14L2, FGD1, RNASEH2A, TBX1, NGFR, SMAD3, MIR96, HGFAC, BECN1, NOTCH1, BIRC2, DKK1, CAVIN1, NOG, ZHX2, MIR222,
EIF4EBP1, MKI67, YBX1, MAPK8, UPRT, EDN1, REPS2, CYP3A4, FGFR4, CCL2, FOXO1, CCN1, CYP19A1, ZFHX3, UBE2C, SSTR1, ACSL3, ACTB, CRP, S100P, NR2C2, POU5F1B, TOP1, MCAM, ID4,
EPHA2, SLC43A1, ATF7IP, TIMP1, PAGE4, MIRLET7C, F8, SULT2A1, TNFRSF10B, ANXA1, TSPO, ACTG1, SOX9, GJA1, ANP32CP, KAT5, CTSD, CTBP2, TNFRSF10D, ANXA2, CALCA, SMAD2, CASP7, AMD1, GLI2,
HES6, NGF, CREB1, CDK6, STEAP3, IL2, RELB, ILK, MAP2K4, CYP1A2, STEAP2, TARP, MMP14, LYVE1, TGFB2, ERBB4, CANT1, PRLR, GNMT, TGM4, ADAM9, ANXA2R, MT1X, SERPINB1, WNT5A,
RECK, CREB3L4, PITX2, UGT1A8, WNT3A, HESX1, GPANK1, EVX1, FHL2, CPA4, MIR32, SFN, PRKDC, FOLH1B, ALOX5, SERPINB6, PTPN12, PA2G4, TTLL12, NUDT11, SARAF, SIAH2, ZNF92, CIMAP1A, CXCR4,
HMGN5, SDC1, PTPRD, GLB1, NRP1, HBEGF, PIM2, SELENOS, EDNRB, ERCC2, TXN, RASL11A, UGT1A9, TRMT11, MTA1, UGT1A10, CCDC181, BMX, MMP1, HLA-B, PTPA, POU5F1, TFIP11, MIR146A, EPHB2,
UGT1A4, JUND, CFAP70, SPANXA1, SPANXA2, SEBOX, TGFB3, SSTR5, BTC, RBM3, HPGD, TMF1, CAMK2N1, DAB2, SEMG1, VIP, ATG5, COL1A2, TRPS1, PRKN, FOXA2, MESD, EHBP1, BSG, EPHX3,
CSN1S1, PIN1, DHRS9, BIRC3, PTH, BAK1, YY1, SPHK1, DDIT3, AKR1C4, CHTF8, TIMP3, ZEB2, JAK2, TLR4, CHEK1, MIF, ALCAM, DNMT3A, PSAP, B4GALT5, XRCC6, ANP32D, PTPN11, SRD5A3,
DMRT1, KISS1, FABP5, UGT1A5, TMSB15A, KDM1A, UGT1A3, THAP2, POMC, RACK1, SPRY1, RALA, KLK10, ETS1, EN2, EPB41L4B, GPX4, SIRT1, ADAR, CHKA, SERPINA5, TRIM68, ATAD2, GPX3, IL24,
PI16, KHDRBS1, UGT1A7, TXNRD1, PRSS8, KRT7, KLF5, H2AZ1, BMP2, CARD17P, ITGA2, DIABLO, EEF1A1, B2M, GNRH2, GBX2, CTNNB1, RPTOR, GREB1, CXCL14, HSP90B1, LZTS2, PIAS1, ZFYVE9, ABCG2,
SLC2A1, XPO1, KISS1R, WWOX, EPHA4, WT1, CDX2, NUDT16, KLK9, CYP2B6, LCOR, STAT1, AIFM1, KCNH8, PDLIM4, ABCB1, DHCR24, NDUFAB1, PSIP1, PHLPP1, HLA-C, HDAC3, SNAI2, SULT1A1, CXCL16,
GADD45A, AURKB, SERPINE1, FOXP3, COL18A1, CCNH, IGFBP7, SPATA19, SSTR2, ELAC1, AHR, MLH1, SARDH, SRF, ERGIC2, CAT, SMO, AKT2, JAG1, SMARCA5, FOXO3, GARIN1A, HNF4A, SOX4, BTG2,
LGALS8, BMP4, SCN10A, COMT, SRY, DMTN, HSD17B1, HDAC6, CDC42, IL1B, ZBTB7A, CCNA1, NUPR1, HNRNPK, CTBP1, FICD, ZNF318, SUZ12, MGAT5, TNS4, CCNE2, SSTR4, MT1A, CD24, LRATD2,
KLF10, FOXM1, CXCR2, PART1, MIB1, STK4, GLCE, PRAC1, PTN, ITGA6, SMARCE1, ATF3, KAT2B, PER2, GPX5, E2F1, MYO6, CXCR6, NCAM1, DAPK1, NTSR1, EIF4E, CTNND2, DECR1, MAPK7,
NAT1, PIM1, HAS3, TNFRSF11A, CYP2R1, ALDH1A1, GSK3B, HMMR, IKBKB, LYN, ICAM1, ACP2, MT1E, EIF2AK3, KLK6, GLO1, TNC, MIR185, WAPL, CTSK, EPB41L3, KRAS, CARM1, TNFRSF10C, PRKD3,
FGF9, CXCL1, RXRA, KLF4, MMP26, HDAC2, VCAN, ADAM15, MAK, GP5, MANSC1, NR1I2, PYCR1, MCCC2, PIDD1, ECE1, KLHL24, CCNG2, PRRC2A, FABP3, SFRP1, SPRY2, HYOU1, RAD51, SPARC,
AKT3, TLK1, PIN4, UGT1A1, SGK1, CDCP1, TAGLN, CERS2, SEC62, CXCR1, SPRY4, CA9, FSHR, TRIM36, GATA2, FOXP4, KPNA2, CXCL5, SND1, ZNF143, F3, MSH2, PIM3, MIR133B, MDK,
GPX2, MIR100, MECOM, ID2, ZMIZ2, PHB1, PSMA7, SDC2, LGALS4, MT2A, KITLG, STS, APOD, PDGFB, IGFBP6, CDC25A, SOCS3, HMOX1, ANG, RXFP1, CSTA, CTAG2, IRX4, CD151, CTNND1,
HPR, AREG, FER1L4, PRUNE2, EHF, DND1, ETS2, TFF3, PTCH1, PPARA, PCSK6, PDCD4, KRT20, HEY1, ERGIC1, SLC45A1, TMSB4Y, KLRG2, HSD17B11, ZNF707, CEP78, CEACAM20, FAM110B, POP7, EREG,
NUMB, SCUBE1, CD86, KLK12, MICAL2, GAS6, PELP1, ANGPT2, ELOC, CEACAM1, CMTM3, PGK1, TNFAIP8, CTCF, RICTOR, RLN1, CCL5, DUSP1, GIPC1, PTGER4, ADAMTS1, CD83, CDC50A, GC, BCAR1,
RNF6, GNB1L, LCN8, KLK13, RARS1, GSR, DDX5, KRT14, HMGCR, SEMA6C, SLC30A1, HSD17B7, XAGE1B, KDM4D, SPANXN1, B4GALNT4, ARL9, SPANXN3, SPANXC, HSD17B12, ARL10, C1orf122, SULT1C2, DHRS7, H1-9P,
LIMA1, RAD54L2, HSPA2, ACAD11, LCN1, ADI1, TRPC1, AXL, UPK3A, KIAA1210, PROCA1, SUMO1, RPL19, INSR, SLC22A3, CD68, ASCL1, CASP2, PSMC6, PIK3CB, MMP3, VCL, SLCO1B3, ARHGEF26, SLC25A23,
TICAM2, TF, TACC2, PTTG1, BAZ2A, MAP1LC3B, MIR203A, CCN3, SHQ1, CD9, PPID, DKKL1, SELENOF, INHBB, USP12, PLXNB1, PHLPP2, CDH10, GHR, PLK4, LRP6, SLC25A26, F2, LIF, CCR2,
CLSTN1, SREBF2, NCOA3, MIR19A, NEFL, IRS1, RPS2, PRDX1, PRG4, ATAD3A, AOX1, MIR31, CDH13, MAP3K7, FBLN1, PSG7, PSG4, S100A9, KIF2B, LPXN, FHIT, ZFX, IFNA1, CAMKK2, CYGB,
ANXA7, SLC10A2, ODF4, MTDH, AGK, GSK3A, LDLRAD1, MT1M, RAD9A, ACE, LZTS1, ACO2, PPM1G, MIR183, GABRE, AK6, PAM, TCF7L2, RLN2, DNAH8, LCK, GNRHR2, PKD1P6, EFNA1, PPP2CB,
RUNX3, EPHA10, BIRC7, CALR, PRP4K, JAK1, MBTPS1, CHGB, FOXP1, GHRHR, NAT2, ELF3, TSG101, SMAD5, SP1, DHRS11, TRIM6-TRIM34, NRAS, NAAA, TRIM34, TGIF2LX, DAXX, GSAP, HIP1, NR2F1,
NAA80, MMP13, SPOCK1, CCL13, PAK1, PDS5B, PLK2, CNR1, TNFRSF10A, MT1H, PIK3CA, TRPM2, CSH2, DIRAS3, STK10, HAPLN3, PIK3R1, FRZB, SREBF1, YWHAZ, CKS2, DPYS, ABCC3, PRF1, SVIL,
HSPB1, LDLRAD4, SLC16A4, H4C3, H4C2, H4C1, H4C6, H4C5, H4C4, H4C12, H4C11, H4C9, H4C8, NRG4, H4C15, S100A4, H4C14, PLA2G1B, CLDN4, SIM2, DICER1, SLC1A5, H4C13, H4C16, FGFR3,
LPCAT1, BAG1, FAAH, SEMA4F, ERCC1, CCR5, HAS2, TNRC6B, FYN, PPP1CA, ANPEP, H2BC18, LRRC59, LHCGR, ELAVL1, XRCC4, H2BC1, ZFY, TGFBR1, XPC, CCNA2, MANEA, MAP4K5, ZDHHC14, NMB,
SLC16A6, SERPINB2, VWF, PI3, S100A8, RYBP, STMN1, NPBWR1, BMPR2, CENPV, QSOX1, SLC16A3, UNG, HPSE, USP9Y, PAX2, APEX1, TLR6, IL32, MAP2K3, NES, TGFBR3, PTK6, BAD, IL4,
EVA1C, NDUFV1-DT, POP5, CXCR5, CSH1, CSNK1E, HEATR6, RASSF2, GOT2, GPR68, MYB, SERPINB5, AXIN1, MAPK14, WNT11, DHH, THY1, SCIN, PALD1, MGAM, TIGD5, ZC3H3, MCM2, MED24, TUBA3D,
CPNE3, NUCB2, PPP2CA, NR2C1, CFLAR, NMBR, CEBPB, IL1A, OAZ2, NR2F2, NAB2, NR0B1, ITGB1, LEF1, MTHFR, EZR, FLT4, SGTA, VGLL3, PPA2, SH3PXD2A, RGN, DLL1, MED1, SLC16A12,
INTS6, CPAMD8, ELOVL7, PKN1, FOXF2, MAP4, MPIG6B, KMT2A, NME2, CXCL13, BTG3, PDPK1, RPL3, CMTM5, PDGFRB, NOS3, GSDMC, MSMP, TYRO3, SELE, NDRG3, PAG1, LTF, XAF1, ORAI1,
SPANXD, MON1B, TP53AIP1, ACD, SERPINC1, MIR17, IL10, WASHC5, CDKN2D, RPS6, USP5, FCGR1A, PCDH11Y, KLC2, ACVR2A, STN1, NOTCH2, SSTR3, EIF3B, JMJD1C, NOTCH2NLA, CSRNP1, WWP1, LGALS1, PRKY,
IFITM1, MTSS1, MAOA, CMTM1, PDGFRL, NOB1, ANGPT1, TSPAN1, DPYD, HP, MGP, SPDL1, DPRX, TMEM270, SVIP, CXorf66, SCG3, PHF8, PTPN13, CDC25B, INPP4B, PIK3CG, ENO1, CLDN3, APOBEC3D,
GADD45GIP1, XRCC3, HIC1, ZNF253, YIPF6, TUSC3, SLCO2B1, PPCS, KDM4B, IGFALS, TTPA, APOBEC3F, PPIA, ADM, ELF5, SERPINA1, HDAC4, TM4SF1, SMAD9, SERPINB3, ARSI, FDPS, CD164, FRG2B, GATA3,
IHH, PDLIM5, PIK3IP1, PTPN3, PDIA3, SPARCL1, PSKH1, SPANXN2, RANBP10, RHOV, FAM9B, AIFM2, KRT34, PKD1, ATP6V1F, PTGS1, ENPP2, MMP16, FILIP1L, CREM, KDM5B, RGCC, EPHX1, BCKDHB, DVL2,
TOP2A, TRIM29, CUL4A, GUCY1A1, FRK, KLK7, CDC37, MYBL2, ROCK1, HOXC8, LIN28B-AS1, TMED3, PIAS2, HMGB1, MSH6, RNF112, MAPK6, SLC6A1, PPP2R2A, PIP, NQO1, RASD1, EPHB4, THRB, SGPL1,
SOST, TFRC, MTRR, FGF5, GCNT1, TBP, SIAH3, YEATS2, ARHGAP21, SKP1, BEX3, BIN1, NDUFA13, MCM5, ACAA1, BAG3, TRPV2, ACVR1B, HMBS, HMGA1, PODXL, SERPINF2, NME1-NME2, AADAC, NFKB1,
TP53INP1, ZWINT, PPFIA2, ELL, NPY, CDT1, H2BC26, TERF1, CRIP1, CUL3, USP7, GATC, TET2, CEP57, ARAF, ITGAV, CYP11B2, H2BC5, H2BC9, GZMB, F2R, LILRA3, CCNB2, FGF6, SPOCK2,
PTK2, TACSTD2, FECH, PER3, ATG7, NLE1, CNPY2, B3GAT2, TGFA, OR1D2, MIEN1, CPSF1, MYO1C, SCG5, IRS2, ABCC4, ZNF652, TECPR1, NCAPD3, APAF1, E2F4, TSPAN13, NOCT, RB1CC1, TTR,
B3GAT1, CYP2D6, HPRT1, MAD2L1P1, MARK2, SULT1E1, BNIP3, GHRL, CDKN3, NKTR, H2BC7, H2BC4, DNM2, UGT2B28, FBLIM1, KNG1, MAPK9, LTBR, TNFSF9, CTSS, NRBP1, N4BP1, DLC1, ARHGEF1, AMH,
CRYZ, NKX2-5, GAK, IGF2-AS, CDKN2C, ACOT7, FEN1, SFRP2, DHRS2, RPS27A, MIR25, RYK, VIPR1, TCF3, TOP2B, A2M, SEMA3C, RAD21, TNFRSF1A, CADM2, LRP5, CDY1B, UBE4A, MED25, WNT2,
PRG2, ESRRG, ROCK1P1, LDHA, MCRIP2, CCAR1, NALF2, WEE1, OSM, KCNMA1, TYMP, B3GALT1, TGIF2LY, CD1C, CYP2C8, ADARB1, S100A10, CRY2, ATPAF1, TAP1, PLEKHF1, PXMP4, UBAP2L, KLKP1, ESRRB,
MTR, RAD50, ODF1, CSF1R, RXRB, SULT1C4, GRB2, ACP4, GPER1, OSR1, HSPD1, PIAS3, FLNA, ABCA1, ITGB4, FOXH1, ZMYND8, DCAF12, PINX1, DEUP1, NIPSNAP3A, STAR, MBD4, EPHA7, CLEC4F,
FH, TYMS, HSF1, MMAB, REG4, RREB1, RASA1, PRC1, CYP2D7, KLC3, POLL, MAZ, IDO1, ENTPD5, EPHA3, PCDH17, EPB41L5, SFRP4, CTTN, AGAP2, DNMT3L, HLA-G, TIA1, SLC2A6, FNDC1,
SP3, TNFRSF8, SV2B, PLCB2, OR10R2, CDKN2B, WASHC4, CIBAR1, HPX, RPL6, CKMT1A, CKMT2, CALB2, CKMT1B, HOXA13, GPC3, PTPRC, MAGEA1, RNF4, CKB, BCL6, APC, THBD, CKM, MALT1,
NOP2, MAGEA4, SMTNL1, ADGRF1, GSTM2, EBF3, LRRC26, APP, EBF2, AHSG, SLC2A2, PPP1R14A, RBMY1A1, GP6, GFRA1, EPB41L2, MEGF6, BMP3, IRX2-DT, ODF2, IL17RC, TRIM27, PREB, FGFBP2, AHRR,
ADAMTS14, ZC3H12D, DAP, HIPK1, S100A2, BLMH, ZFPM2, EPB41L1, INA, DSP, KCTD11, RBP2, MYOD1, RHOQ, IFNA2, TJP1, PSMG3, PAX8, CLPTM1L, PNPT1, FUT3, SNAPIN, C4A, POLK, ENTPD6,
RXFP2, GATA4, NOL9, TACC1, CCR3, LRPPRC, NAMPT, SACK1H, CNTN2, EDA, CLTB, CLSTN3, HMGA2, TXNDC8, ENTPD4, OR4F29, BRS3, EIF2S2, IVL, TXNDC2, SELPLG, ACTR1B, PRMT7, ARL6IP4, UQCC1,
SERINC1, SNX16, INHBE, NSUN5, CD5, POLG, CUZD1, SERINC2, CHD2, SEC23A, OR2AG1, KRT6A, BCL10, HSFY1, HSFY2, MUC5B, HJURP, TEX101, STARD7, TOB1, STK17A, FGF4, INHBC, FUBP3, LAMB3,
PNMA1, PIWIL4, ROCK2, PIWIL1, SRR, LST1, TOMM34, BBOX1, SLC7A6, ABCC1, NMU, PRDM14, YARS2, FOXL2, OR10A4, HOXB5, EBF1
